Organism: Mus musculus
Source: miEAA, GO Annotations indirect mature

microRNAs (15):
mmu-let-7b-5p, mmu-miR-137-3p, mmu-miR-149-5p, mmu-miR-15a-5p, mmu-miR-181a-5p, mmu-miR-190a-5p, mmu-miR-26a-5p, mmu-miR-30e-5p, mmu-miR-325-3p, mmu-miR-340-5p, mmu-miR-34b-5p, mmu-miR-425-5p, mmu-miR-541-5p, mmu-miR-7b-5p, mmu-miR-9-5p

microRNA set: trans-synaptic signaling by trans-synaptic complex (GO:0099545)
